# tetratricopeptide

Organism: Homo sapiens
Source: Harmonizome dataset GeneRIF Biological Term Annotations
Set type: biological term
Association: gene-biological term associations from literature-supported statements describing functions of genes
Measurement: association by literature curation

Genes (22):
AIP, AKT2, ANAPC7, AR, AURKB, CDC27, FANCG, FIS1, FKBP5, IFIT2, JUN, MAVS, PPP5C, SGTA, SMYD3, ST13, TBK1, TP53, TTC1, TTC5, TTC7A, TTK
